microRNA set: mir-506
Species: Homo sapiens
Database: miEAA, miRBase Family precursor

microRNAs (18):
hsa-mir-509-3, hsa-mir-512-2, hsa-mir-509-2, hsa-mir-514a-1, hsa-mir-513a-1, hsa-mir-514b, hsa-mir-507, hsa-mir-508, hsa-mir-512-1, hsa-mir-506, hsa-mir-513c, hsa-mir-510, hsa-mir-513b, hsa-mir-509-1, hsa-mir-511, hsa-mir-514a-3, hsa-mir-513a-2, hsa-mir-514a-2
